Organism: Mus musculus
Source: ChIP-Atlas target genes
Method: ChIP-seq peaks within 1 kb of the transcription start site, averaged over public experiments; at most 1,000 genes are listed

Genes ranked by mean peak score (1000):
Gabpb2 Dclre1b Ap4b1 Adnp Nme1 Cep41 Mto1 Pan3 Kmt2a H2-DMa Brd2 Nanog Zfp282 Gimap9 Adamts9 Zfp850 Oasl1 Cops3 St3gal2 Rab30 Phf5a Aco2 Tmsb10 Gdf1 Cers1
Grcc10 Zfp978 Slc4a7 Acad12 Pcolce2 Tlk2 Smo Aldh4a1 Asmt Hsdl1 Dnaaf1 Erdr1x Spns2 Cat Pikfyve Idh1 Rif1 Ywhag Dlgap3 Hspe1 Hspd1 Rbm14 Gm21992 Utp3 Rfc2
Vps13c Fchsd2 Dmtn Prdm14 Smg7 Kmt2d Mtus1 Enpp4 Thrap3 Phip Necab2 Israa Ppp1r37 Mpzl3 Spata1 Gng5 Zfp384 Minpp1 Ercc6l Patz1 Zfp428 Fubp3 Gar1 Guk1 Zc3h4
Kcnb1 Zfp408 Znrf1 Slc43a2 Tjp3 Agfg1 Stmn2 Pcbp1 Etv1 Esyt1 Marcksl1 Bhlhb9 Polr2a Ubr5 Slc4a8 Hnrnpf Mlst8 Akt2 Ggnbp2 Ube2e3 Crebrf Hspa8 Phf13 Kbtbd3 Aasdhppt
St3gal5 Rab8b Akirin1 Kdm3b Tpm3 Tsn Trap1 Ube2b Llgl1 Cul1 Tecr Ube2d3 Tgm2 Ep300 Zkscan17 Scd2 Rab33b Rps29 Slc39a13 Rybp Usp12 Septin2 Hdlbp Ttc3 Pigp
Pelp1 Sarnp Ormdl2 Casd1 Fxr2 Pcbp2 Zhx3 Rap2a Fastk Il17rd Zfp740 Csad Ube2v1 Klf1 Swi5 Klhdc10 Golga2 Cpsf4l Zbed3 Zmym4 Pou5f1 Rbbp7 Rap1b Myl6 Lpar2
Gtf2i Rin1 Gtf2ird1 Scamp3 Mib2 Fzd10 Srsf4 Zfp395 Serbp1 Sinhcaf Atg101 Dnttip2 Bhlhe40 Safb2 Safb Tedc1 Cuedc2 Fbxo5 Trim7 Igf2bp1 Stag1 Agk Ylpm1 Ash2l Trip12
Fbxo36 Hbs1l Phlda3 Kdm3a Cdx1 Stox2 Kansl1l Mapk7 Hmgn1 Klhl34 Pcmt1 Lats1 Agbl5 Rdx Hsp90aa1 Ccdc102a Cdkn2a Hmgb1 Camta2 Rab1b Ctdsp2 Ppp1r12a Ankrd10 Wfdc2 Uaca
Eif4e Pabpc4 Ano6 Phb2 Emg1 Vps26b Rexo1 Ncapd3 Topors Tzmp1 Cux2 Anapc5 Hmga1b Hmga1 Fzd2 Slc25a4 Tmem44 Slc35a1 Rchy1 Mbd3 Cbx5 Srrt 5730455P16Rik Lonp2 Tmem198b
Dnajc14 Trnau1ap Clk1 Mme Nid2 Xndc1 Rnf121 Ubl3 Sema4c Adgre5 Lrp6 Kctd15 Rac1 Morf4l1 Cux1 Tsku Sik3 Sall4 Pafah1b2 Isyna1 Atp11a Dgke Gpr146 Selenoh Crtc1
Bdnf Tceanc Adnp2 Ccng2 Tnrc18 Stmn1 Ephb4 Mllt1 Ptprj Iqcc Bcam Notch4 Pcgf3 Srsf9 Arhgap32 Tsc1 Cnp Ubac2 Tmem41a Trh Tmem131l LOC114841036 Fkbp2 Clip4 Ube2i
Enah Nanos3 Gpank1 Csnk2b Pik3ca Spry4 Fam171b Smad7 Tubb5 Axin1 Snx24 G2e3 Zfta Rerg Neurog1 Kansl1 Vamp4 Nfat5 Ddx42 Ccdc47 Mex3a Pgk1 Slc25a29 Xpnpep3 St13
Dbn1 Zfp628 Fundc2 Trip4 Odf2 Csnk1g1 Zmym3 Slc37a3 Ywhae Mob4 Rragc Osgep Nfx1 Apex1 Prdx1 Hsp90ab1 Thra Itga5 Srcap Spred1 Set Prpf40a Cbfa2t3 Arl6ip6 Zfp142
Bcs1l Kcnip2 Hic1 Vps37b Crlf3 Ubc Cdc25a Zc3h7b Unkl Rictor Slc16a1 Ppp4c Naxd Rragb Gpatch8 Rbpms2 Epb41l3 Fyco1 Rpp21 Gli2 Axin2 Bcl2l11 Bcat2 Slc25a1 Tmem198
Sos1 Sfmbt1 Pskh1 Dab2ip Chpf Blmh Nckap5l Mcph1 Irs2 Ptk7 Golga3 Trps1 Dpy19l4 Dctn6 Nras Dnajc6 Spcs3 Zfyve9 Pmepa1 Rpsa Rcor1 N4bp3 Cul7 Lrp3 Ccnjl
Ticam1 Syngr1 Cpne2 Nde1 Rfx7 Fam168a Thbs3 Mtx1 Efna2 Trp53inp2 Rundc3a Cadm1 Gabarap Gse1 Kcnk12 Dars1 Hnrnpul1 Chrm4 Atxn7l2 Calr Pemt Pdss2 Jak2 Ubr4 Sertad1
Ap1g1 Sfi1 Mgat4f Lrrc8d Zrsr2 Rhobtb3 Abi2 Fbxl19 Macf1 Kmt5b Maz Fem1b Ddb2 Mat2a Ube2r2 Slc10a7 Rbmxl1 Cic Cabp1 Ten1 Prkcg Ilf3 Acox1 Eif1b Ube2n
Cdk2ap1 Gm20346 L1td1 Kif26a Sfr1 Bptf Stk35 Eif3d Akap12 Pym1 Ndufs3 Kbtbd4 Zfp788 Zfp668 Cd55 Tcf25 Ncam1 Mdk Socs7 Zdbf2 Timm17b Slc6a16 Pqbp1 Abca3 Abca17
Yars1 Triap1 S100pbp Notch3 Nfe2l2 Gatc Ass1 Mepce Casp2 Spindoc Prr7 Nob1 Klf3 Acbd6 Syne1 Gcnt2 Ca2 Wdr25 Wars1 Prdm10 Camkv Pabir1 E2f7 Tnrc6a Gnb2
Bub3 Urgcp Rbm10 Ppat Paics Ndufb11 Secisbp2l Gga1 Clcn4 Arsb Zfr Uqcrh Slc48a1 Lrrc41 Tle5 Cltc Rgl1 Arpc5 Tbc1d8b Lrfn4 Icam5 Leprotl1 Homer3 Coa4 Gnpat
Elk4 Fsaf1 Ube2q1 Slc35e2 Ccdc107 Tnpo1 Lgi2 Fndc3a Elovl2 Usp42 Srf Trib2 Jade2 Mt2 Fbxo6 Sulf1 Msra Smchd1 Phf19 Ube3b Kctd10 Upp2 Tex261 Cplx2 Acvr1
Trim28 Rnf220 Prr12 Mnt Epb41l4b Phka1 Oplah Ncoa2 Gadd45gip1 Brsk1 Angel1 Nup62 Il4i1b Atf5 Wdr6 Rabac1 Intu Zfp341 Tef Gatad2a Adgrl1 Scn1b Foxp4 Dennd2c Tulp4
Dhx35 Cox20 Lrp2 Eno1 Aph1a Zc3h6 Rhbdl3 Hint2 Onecut2 Adam23 Senp6 Golga1 Ehd2 Arf3 Wtip Sptlc1 Itgb1 Ece1 Tacc1 Slc4a4 Pcgf1 Proser1 Nhlrc3 Dpp8 Txnl4b
Dhx38 Memo1 Jag2 Atoh1 Aff4 Rhobtb2 Dcaf10 Tubgcp3 Ltbr Wwc2 Neto2 Fam149b Ecd Zfp639 Hectd2 Usp2 D3Ertd751e Camk1d Zmym5 Runx1t1 Frmd6 Nppc Frmd4b Cables2 Dock7
Zeb2 Wipf2 Slc25a53 Puf60 Nisch Hipk2 Gm2237 Vdac3 Mitf Lrrc42 Ift25 Tex264 Spin1 Rgs12 Msrb2 Hoxd8 Dnaja1 Eif4h Rbm24 Eri3 Zfp354a Rgs22 Fnbp1l Ppp2r5a Zdhhc17
Ube2z Lrrc58 Oga Xrn2 Ube2e1 Pals1 Leng8 Btaf1 Zfp618 Zfp335 Chmp4b Etl4 Elf2 Stau1 Slc27a3 Nsd3 Igf2bp3 Phldb2 Mgat1 Klhl23 Tmpo Repin1 Zbtb35 Tlx2 Nvl
Morf4l2 Gnl3l Bnc2 Ppp6r3 Abhd17c Rps6kc1 Calm2 Tab1 Pik3r3 Cfdp1 Zc3hav1l Slc41a1 Met Sh2d6 Hmgxb4 Dixdc1 Ankrd40 Sirpa 2410002F23Rik Zfp398 Wbp4 Smad4 Lama5 Ero1b Elf1
Dus3l Chgb Add1 Neurog3 Cyhr1 Pou2f1 Nudt19 Zfp532 Nr2f6 Fam53c Castor2 Tmem234 Rmnd1 Pot1b Lin28a Eif3i Dcph1 Yod1 Srrm2 Adcy2 6430571L13Rik Npnt Lig4 Impdh1 Hscb
Chek2 Abhd13 Zfand3 Scrn1 Mbtps1 Gpr19 Bcdin3d Ube4b Plcb3 Asap1 Arl8b Iqsec3 Tln1 Creb3 Cks2 Hdgf Vps29 Trpm1 Rad9b Nhs Vgll3 Ptpn23 Fndc3b Smox Nup54
Csnk2a2 Phactr4 Mrpl12 Cdkn2aip Ank Zfp467 Pwwp3b Lrp12 Lig3 Tcp11l2 Slc15a4 Grn Smap2 Zfp518a Crebbp Zfp827 Slc9d1 Smarcd1 Ndrg4 Erc1 Dcun1d2 Braf Armcx4 Amfr Akap10
Smug1 Erbin Arid4a Arhgap33 Tmem51 Plagl1 Nfyc Magi1 Kcnj11 Hnrnpa2b1 Ggact Gabra5 Fblim1 Utp18 Tex10 Mbtd1 Kcnh6 Cnih3 Nkx2-2 Gjc1 Fbxo11 Trak2 Nrep Mllt6 Gprasp2
Aldh1a2 Zfp358 Npm1 Kdm4b Ino80d Ddit3 Rnps1 Rfx1 Osbpl1a Ctnna1 Rae1 Mbip Plekha5 Adcy3 Wsb2 Sufu Pde8b Ggps1 Arid4b Rpia Msi2 Irag2 Faah Uck2 Ythdf2
Ttc17 Rsbn1 Rpl27 Nhlrc2 Fbln5 Dclre1a Tmem108 Tent5c Mgll Letmd1 Flywch2 Efhd2 Cnot2 Clcn2 Anp32b Agpat5 Ugp2 Tmem266 Irgm1 Bcl2l1 Septin8 Prima1 Fstl1 Cep85 Asxl1
Zp3 Yap1 Scrt2 Pde4a Parp11 Unc5a Rmi1 Hnrnpk Dap3 Cacna1h Sfrp2 Itpripl2 Fxn 6820408C15Rik Samd1 Mllt3 Uqcrc1 Topbp1 Zfp354b Xkr5 Wipf1 Mast1 Ppp2r2d Mapk1ip1 Epc2
Dcp1a Celf1 Cacna1c Atp8b2 Atp7a Adgrg5 Smad1 Ripply1 Rcn1 Orc4 Mbd5 Hebp1 Nipbl Large1 Tesk2 Tbl1x Piezo1 Crim1 Zbtb37 Sp1 Rbck1 Npepps Gtf2a1 Ctcf Cmtr1
Clasp2 Cerk Tob2 Pitx3 Yy1 Kdm2b Ankrd60 Sptb Hif1a Zfp982 S1pr1 Rhbdf2 Rps23 Plxnb1 Phf10 Pcdh9 Brd7 Tfam Ranbp3 Fasn Bzw1 Atp13a3 Mpp3 U2af2 Sipa1l1
Azin2 Ahcyl2 Tex2 Khsrp Armc5 Zfp696 Snx9 Nrf1 Dnal4 Seh1l Nodal Dhrs13 Zfp266 Tfap4 Rasgef1a Ppp1r14a Mtbp Mrpl13 Fkbp8 Pou6f1 Hspb1 Ube2ql1 Mrps21 Gnas Srsf1
Phlpp2 Msantd3 Fbxw5 C8g Btbd8 Usp32 Tnfsfm13 Tnfsf12 Stxbp6 Msi1 Cplx3 Cdk14 Zfp217 Zcwpw1 Sms Cecr2 Ap2a2 Usp30 Sdc3 Rnf180 Mob3b Mettl9 Dennd1a Rsad1 Kif7
Fam117a Dnmt3a Sulf2 Sh3rf1 Mpc1 Erf Eid1 Dlat Acaa2 Srd5a3 Spink10 Pou2f3 Paqr8 Nfib Fbxo38 4930447C04Rik Tmem185b Naa60 Dennd11 Cdyl2 Ubtd2 T Ppic Lin37 Ints13
H4f16 Fgfr1op2 Nt5c2 Golm2 Tmem62 Socs3 Ptp4a2 Mlf2 Insr Cep68 Casz1 Larp4 Gpc4 Nr5a2 Mmgt2 Lrrc75a 1700025G04Rik Ptprf L3mbtl2 Nova2 Msx2 Kif20b Calcr Rcn2 Osbp2

Factor: Patz1 (POZ (BTB) and AT hook containing zinc finger 1)
